Curated Gene Ontology annotations of one organism
Evidence codes: EXP inferred from experiment; IDA direct assay; IEP expression pattern; IGI genetic interaction; IMP mutant phenotype; IPI physical interaction; ISS sequence or structural similarity; NAS non-traceable author statement; TAS traceable author statement

Gram-positive-bacterium-type cell wall (cellular component, GO:0009275)
- pgdA (Peptidoglycan-N-acetylglucosamine deacetylase PgdA): located in, IMP PMID:17215377

bacterial microcompartment (cellular component, GO:0031469)
- pduL (Phosphate propanoyltransferase): located in, ISS

cell surface (cellular component, GO:0009986)
- iap (Probable endopeptidase p60): located in, EXP PMID:16247833
- eno (Enolase): located in, EXP PMID:15378750
- hbp2 (Hemin/hemoglobin-binding protein 2): located in, EXP PMID:11700342

cytoplasm (cellular component, GO:0005737)
- tpiA2 (Probable triosephosphate isomerase 2): located in, ISS
- eno: located in, EXP PMID:15378750
- lmo2046 (2-dehydropantoate 2-reductase): located in, ISS
- nadB (L-aspartate oxidase): located in, ISS
- lmo2213 (Heme-degrading monooxygenase): located in, ISS
- inlB (Internalin B): located in, EXP PMID:11929538

extracellular region (cellular component, GO:0005576)
- iap: located in, EXP PMID:22837151
- hbp1 (Hemin/hemoglobin-binding protein 1): located in, EXP PMID:19129190
- plcB (Phospholipase C): located in, EXP PMID:1904842
- hly (Listeriolysin O): located in, EXP PMID:24751541
- inlH (Internalin H): located in, EXP PMID:22837151
- lntA (Listeria nuclear targeted protein A): part of, IDA PMID:21252314
- eno: located in, EXP PMID:15378750
- hbp2: located in, EXP PMID:15028680; located in, EXP PMID:15661014
- inlA (Internalin A): located in, EXP PMID:20176794; located in, EXP PMID:11854224
- pgdA: located in, NAS PMID:29215169
- inlB: located in, ISS

host cell membrane (cellular component, GO:0033644)
- hly: located in, EXP PMID:24751541

host cell nucleus (cellular component, GO:0042025)
- lntA: part of, IDA PMID:24449750

peptidoglycan-based cell wall (cellular component, GO:0009274)
- inlA: located in, TAS
- inlB: located in, TAS

plasma membrane (cellular component, GO:0005886)
- srtA (Sortase A): located in, EXP PMID:11929538
- pgdA: located in, NAS PMID:29215169
- inlB: located in, EXP PMID:11929538
- cadA (Probable cadmium-transporting ATPase): located in, ISS

protein-DNA complex (cellular component, GO:0032993)
- codY (Global transcriptional regulator CodY): part of, IPI with RefSeq:NC_003210.1 PMID:17302820
- mogR (Motility gene repressor MogR): part of, IPI with RefSeq:NC_003210.1 PMID:16617375; part of, IPI with RefSeq:NC_003210.1 PMID:19446532; part of, IMP PMID:16617375
- fur (Fur protein): part of, IPI with RefSeq:NC_017544.1 PMID:17379719

2-dehydropantoate 2-reductase activity (molecular function, GO:0008677)
- lmo2046: enables, ISS

ATP binding (molecular function, GO:0005524)
- nadK1 (NAD kinase 1): enables, IDA PMID:17686780

D-alanine:2-oxoglutarate transaminase activity (molecular function, GO:0047810)
- dat (D-alanine aminotransferase): enables, ISS

DNA-binding transcription repressor activity (molecular function, GO:0001217)
- codY: enables, IPI with RefSeq:NC_003210.1 PMID:17302820
- mogR: enables, IPI with RefSeq:NC_003210.1 PMID:16617375; enables, IPI with RefSeq:NC_003210.1 PMID:19446532; enables, IMP PMID:16617375
- fur: enables, IPI with RefSeq:NC_017544.1 PMID:17379719

FMN adenylyltransferase activity (molecular function, GO:0003919)
- ribC (FAD synthetase): enables, EXP PMID:27672192
- ribCF (Bifunctional riboflavin kinase/FMN adenylyltransferase): enables, EXP PMID:27672192

L-aspartate oxidase activity (molecular function, GO:0008734)
- nadB: enables, ISS

N-acetylglucosamine deacetylase activity (molecular function, GO:0050119)
- pgdA: enables, ISS

NAD binding (molecular function, GO:0051287)
- nadK1: enables, IDA PMID:17686780

NAD+ kinase activity (molecular function, GO:0003951)
- nadK1: enables, IDA PMID:17686780

P-type cadmium transporter activity (molecular function, GO:0008551)
- cadA: enables, ISS

adenylate cyclase activity (molecular function, GO:0004016)
- dacA (Diadenylate cyclase): enables, IDA PMID:25605729

amino acid binding (molecular function, GO:0016597)
- egtUBC (Probable ergothioneine transporter EgtUBC): enables, IDA (has input ergothioneine) PMID:36481738

glycerol kinase activity (molecular function, GO:0004370)
- glpK (Glycerol kinase): enables, ISS

heptaprenylglyceryl phosphate synthase activity (molecular function, GO:0120536)
- pcrB (Heptaprenylglyceryl phosphate synthase): enables, EXP PMID:24684232; enables, IGI with UniProtKB:O34790 PMID:21761520

identical protein binding (molecular function, GO:0042802)
- clpX (ATP-dependent Clp protease ATP-binding subunit ClpX): enables, IPI with UniProtKB:Q8Y7K9 PMID:31582852
- hly: enables, IPI with UniProtKB:P13128 PMID:22023160

lysozyme inhibitor activity (molecular function, GO:0060241)
- pgdA: enables, IMP PMID:17215377; enables, IMP PMID:29215169

phosphatidylcholine phospholipase C activity (molecular function, GO:0034480)
- plcB: enables, EXP PMID:8331063; enables, EXP PMID:1904842; enables, EXP PMID:37838694

phosphatidylinositol phospholipase C activity (molecular function, GO:0120548)
- plcB: enables, EXP PMID:8331063

phosphoenolpyruvate-protein phosphotransferase activity (molecular function, GO:0008965)
- ptsI (Phosphoenolpyruvate-protein phosphotransferase): enables, ISS

prenyltransferase activity (molecular function, GO:0004659)
- pcrB: enables, IDA PMID:21761520

protein binding (molecular function, GO:0005515)
- clpP (ATP-dependent Clp protease proteolytic subunit): enables, IPI with UniProtKB:A0A3T2ER33 PMID:31582852
- inlA: enables, IPI with UniProtKB:P12830 PMID:12526809; enables, IPI with UniProtKB:P12830 PMID:17715295
- inlB: enables, IPI with UniProtKB:Q9MZE0 PMID:10747014; enables, IPI with UniProtKB:P08581 PMID:17662939

protein homodimerization activity (molecular function, GO:0042803)
- pgdA: enables, IMP PMID:29215169

pyridoxal phosphate binding (molecular function, GO:0030170)
- dat: enables, ISS

riboflavin kinase activity (molecular function, GO:0008531)
- ribCF: enables, EXP PMID:27672192

sphingomyelin phosphodiesterase activity (molecular function, GO:0004767)
- plcB: enables, EXP PMID:1904842; enables, EXP PMID:8331063

transcription cis-regulatory region binding (molecular function, GO:0000976)
- codY: enables, IPI with RefSeq:NC_003210.1 PMID:17302820
- mogR: enables, IPI with RefSeq:NC_003210.1 PMID:16617375; enables, IPI with RefSeq:NC_003210.1 PMID:19446532; enables, IMP PMID:16617375
- fur: enables, IPI with RefSeq:NC_017544.1 PMID:17379719

triose-phosphate isomerase activity (molecular function, GO:0004807)
- tpiA2: enables, ISS

zinc ion binding (molecular function, GO:0008270)
- pgdA: enables, ISS

D-amino acid catabolic process (biological process, GO:0019478)
- dat: involved in, ISS

N-acetylmuramic acid metabolic process (biological process, GO:0097172)
- pgdA: NOT involved in, ISS

NADP+ biosynthetic process (biological process, GO:0006741)
- nadK1: involved in, IDA PMID:22608967

SOS response (biological process, GO:0009432)
- lmo1421 (Quaternary amine transport ATP-binding protein): involved in, EXP PMID:19892760
- lexA (LexA repressor): involved in, EXP PMID:19892760
- egtUBC: involved in, EXP PMID:19892760
- dinB (DNA polymerase IV): involved in, EXP PMID:19892760
- yneA (Cell division suppressor protein YneA): involved in, EXP PMID:19892760
- recA (Protein RecA): involved in, EXP PMID:19892760

autolysis (biological process, GO:0001896)
- pgdA: involved in, ISS

cell wall modification (biological process, GO:0042545)
- pgdA: involved in, IMP PMID:17215377

cellular response to iron ion (biological process, GO:0071281)
- fhuG (FhuG protein): involved in, EXP PMID:19933349
- hbp1: involved in, IEP PMID:15661014; involved in, IEP PMID:19933349; involved in, EXP PMID:15661014
- lmo2180 (Siphovirus Gp157 family protein): involved in, IEP PMID:15661014; involved in, IEP PMID:19933349; involved in, EXP PMID:15661014
- fhuC (ABC transporter domain-containing protein): involved in, EXP PMID:19933349
- lmo1959 (Fe/B12 periplasmic-binding domain-containing protein): involved in, EXP PMID:19933349
- hbp2: involved in, IEP PMID:15661014; involved in, IEP PMID:19933349; involved in, EXP PMID:15661014
- fhuB (FhuB protein): involved in, EXP PMID:19933349
- lmo0485 (Nitroreductase domain-containing protein): involved in, EXP PMID:19933349
- lmo2184 (High-affinity heme uptake system protein IsdE): involved in, IEP PMID:15661014; involved in, IEP PMID:19933349; involved in, EXP PMID:15661014
- lmo2183 (Probable heme-iron transport system permease protein IsdF): involved in, IEP PMID:15661014; involved in, IEP PMID:19933349; involved in, EXP PMID:15661014
- fur: involved in, IEP PMID:19933349; involved in, EXP PMID:19933349
- lmo2182 (ABC transporter domain-containing protein): involved in, IEP PMID:15661014; involved in, IEP PMID:19933349; involved in, EXP PMID:15661014
- srtB (Sortase B): involved in, IEP PMID:15661014; involved in, IEP PMID:19933349; involved in, EXP PMID:15661014

choline transport (biological process, GO:0015871)
- egtUBC: NOT involved in, IMP PMID:15686563

glycerol metabolic process (biological process, GO:0006071)
- glpK: involved in, ISS

glycerophospholipid biosynthetic process (biological process, GO:0046474)
- pcrB: involved in, IGI with UniProtKB:O34790 PMID:21761520

mRNA stabilization (biological process, GO:0048255)
- cspLA (Cold shock-like protein CspLA): involved in, IGI with UniProtKB:P0A357, UniProtKB:Q92AD0 PMID:23952475

negative regulation of DNA-templated transcription (biological process, GO:0045892)
- lexA: involved in, EXP PMID:19892760
- mogR: involved in, IEP PMID:19446532; involved in, IDA PMID:15302931
- fur: involved in, IEP PMID:15661014; involved in, IEP PMID:17379719; involved in, IEP PMID:19933349

negative regulation of single-species biofilm formation on inanimate substrate (biological process, GO:1900232)
- luxS (S-ribosylhomocysteine lyase): involved in, IMP PMID:16885324

obsolete D-amino acid biosynthetic process (biological process, GO:0046437)
- dat: involved in, ISS

regulation of cell shape (biological process, GO:0008360)
- mreC (Cell shape-determining protein MreC): involved in, ISS

regulation of mRNA stability (biological process, GO:0043488)
- cspLB (Cold shock-like protein CspLB): involved in, IGI with UniProtKB:P0A355, UniProtKB:Q92AD0 PMID:23952475

symbiont entry into host cell (biological process, GO:0046718)
- lmo1413 (Gram-positive cocci surface proteins LPxTG domain-containing protein): involved in, IDA PMID:24572033

symbiont-mediated disruption of host phagosome (biological process, GO:0141160)
- hly: involved in, EXP PMID:17720603; involved in, EXP PMID:2110628

symbiont-mediated evasion of host innate immune response (biological process, GO:0141043)
- pgdA: involved in, IMP PMID:17215377

symbiont-mediated migration across host transepithelium (biological process, GO:0035756)
- lmo2470 (Internalin N-terminal domain-containing protein): involved in, EXP PMID:29847585

symbiont-mediated pore formation in host plasma membrane (biological process, GO:0044658)
- hly: involved in, EXP PMID:17720603

symbiont-mediated suppression of host ISG15-protein conjugation (biological process, GO:0039579)
- lntA: involved in, EXP PMID:21252314

symbiont-mediated suppression of host phagosome maturation (biological process, GO:0141158)
- gap (Glyceraldehyde-3-phosphate dehydrogenase): involved in, EXP PMID:18088303

Organism: Listeria monocytogenes EGD-e
